Organism: Homo sapiens
Source: TransmiR v3, ChIP-seq

Level 1: binding at a predicted promoter (4):
- hsa-mir-10396a
- hsa-mir-12136
- hsa-mir-3648-2
- hsa-mir-6846

Transcription factor: ARID3B (AT-rich interaction domain 3B)
